Organism: Caenorhabditis elegans
Source: WormEnrichr library InterPro Domains 2019
Set type: genes whose proteins contain a domain or belong to a family

Genes (9):
cgh-1, glh-1, glh-2, glh-3, glh-4, hel-1, inf-1, laf-1, rde-12

Gene list: RNA helicase, DEAD-box type, Q motif
